GO term: phosphatidate phosphatase activity
Species: Dictyostelium discoideum
Database: Gene Ontology annotations
Description: Catalysis of the reaction: a 1,2-diacylglycerol 3-phosphate + H2O = a 1,2-diacyl-sn-glycerol + phosphate.
Identifier: GO:0008195
Synonyms: phosphatidate phosphohydrolase activity
Parent terms: is a lipid phosphatase activity
Aspect: molecular function
Evidence codes: IBA biological aspect of ancestor; IEA electronic annotation

Genes annotated directly (4):
- DDB_G0271516 (phosphoesterase, PA-phosphatase related-family protein): enables, IBA
- DDB_G0284367 (phosphoesterase, PA-phosphatase related-family protein): enables, IBA
- DDB_G0275547 (phosphoesterase, PA-phosphatase related-family protein): enables, IBA
- DDB_G0271730 (hypothetical protein): enables, IEA; IBA
